# proton transmembrane transporter activity

Organism: Candida parapsilosis CDC317
Source: Gene Ontology annotations
Aspect: molecular function
Evidence codes: IEA electronic annotation

Enables the transfer of a proton from one side of a membrane to the other.

Genes annotated directly: enables, IEA (12):
ATP18, ATP20, ATP4, atp6, ATP7, atp8, atp9, CPAR2_202660, CPAR2_402770, CUP5, VMA11, VMA5

Further genes annotated to more specific terms (21):
- VMA10 (H(+)-transporting V1 sector ATPase subunit G)
- CapafMp11 (NADH dehydrogenase subunit 6)
- FESUR1 (Fesur1p)
- cox1 (cytochrome oxidase subunit 1;hypothetical protein)
- NDH51 (Ndh51p)
- nad3 (NADH dehydrogenase subunit 3)
- cytb (apocytochrome b;putative RNA maturase)
- VMA4 (H(+)-transporting V1 sector ATPase subunit E)
- STV1 (Stv1p)
- CPAR2_802240 (uncharacterized protein)
- cox3 (cytochrome oxidase subunit 3)
- ALI1 (Ali1p)
- nad4 (NADH dehydrogenase subunit 4)
- cox2 (cytochrome oxidase subunit 2)
- VMA13 (H(+)-transporting V1 sector ATPase subunit H)
- CPAR2_210500 (uncharacterized protein)
- CPAR2_200690 (uncharacterized protein)
- CPAR2_212610 (H(+)-transporting V0 sector ATPase subunit e)
- CPAR2_600210 (uncharacterized protein)
- VMA7 (H(+)-transporting V1 sector ATPase subunit F)
- nad5 (NADH dehydrogenase subunit 5)

Identifier: GO:0015078
Synonyms: hydrogen ion transmembrane transporter activity; proton transporter activity
Parent terms: is a monoatomic cation transmembrane transporter activity
Child terms with annotated genes: cytochrome-c oxidase activity (4); quinol-cytochrome-c reductase activity (1); NADH dehydrogenase (ubiquinone) activity (8); proton channel activity (1); solute:proton symporter activity (1); proton-transporting ATPase activity, rotational mechanism (10)
